CUU codon-amino acid adaptor activity
Candida dubliniensis CD36, Gene Ontology annotations

A triplet codon-amino acid adaptor activity that recognizes a CUU codon.

Identifier: GO:0033417
Synonyms: CTT codon-amino acid adaptor activity
Parent terms: is a triplet codon-amino acid adaptor activity
Aspect: molecular function
Evidence codes: ISM sequence model

Genes annotated directly (2):
- tL(AAG)1: enables, ISM PMID:9023104
- tL(AAG)2: enables, ISM PMID:9023104
